methylammonium transmembrane transport
Gallus gallus, Gene Ontology annotations

The process in which methylammonium is transported across a membrane.

Identifier: GO:0072489
Synonyms: methylammonium membrane transport
Parent terms: is a methylammonium transport; is a transmembrane transport
Aspect: biological process
Evidence codes: IEA electronic annotation

Genes annotated directly (2):
- AQP8 (aquaporin 8): involved in, IEA
- RHAG (Rh associated glycoprotein): involved in, IEA
